# choreaacanthocytosis

Organism: Homo sapiens
Source: Rat Genome Database disease ontology annotations
Evidence codes: IAGP association of genotype and phenotype; ISS sequence or structural similarity

A neuroacanthocytosis characterized by progressive neurodegeneration and red cell acanthocytosis, with onset in the third to fifth decade of life and has material basis in homozygous or compound heterozygous mutation in the VPS13A gene, which encodes chorein, on chromosome 9q21.

Genes annotated directly (2):
- TCIRG1 (T cell immune regulator 1, ATPase H+ transporting V0 subunit a3): IAGP from ClinVar PMID:10888887
- VPS13A (vacuolar protein sorting 13 homolog A): IAGP from ClinVar; IAGP from OMIM; IAGP from ClinVar PMID:11381253; 9 more

Identifier: DOID:0050766
Synonyms: CHAC; chorea acanthocytosis; chorea acanthocytosis syndrome; choreo-acanthocytosis; choreoacanthocytosis; Levine-Critchley syndrome
Parent terms: is a autosomal recessive disease; is a neuroacanthocytosis
